serotonin catabolic process
Macaca mulatta, Gene Ontology annotations

The chemical reactions and pathways resulting in the breakdown of serotonin (5-hydroxytryptamine), a monoamine neurotransmitter occurring in the peripheral and central nervous systems, also having hormonal properties.

Identifier: GO:0042429
Synonyms: serotonin breakdown; serotonin catabolism; serotonin degradation
Parent terms: is a phenol-containing compound catabolic process; is a serotonin metabolic process; is a indole-containing compound catabolic process; is a primary amino compound catabolic process
Aspect: biological process
Evidence codes: IEA electronic annotation

Genes annotated directly (1):
- ALDH9A1 (aldehyde dehydrogenase 9 family member A1): involved in, IEA
